# postsynaptic density assembly

Organism: Homo sapiens
Source: Gene Ontology annotations
Aspect: biological process
Evidence codes: IEA electronic annotation; ISS sequence or structural similarity

The aggregation, arrangement and bonding together of a set of components to form a postsynaptic density, a region that lies adjacent to the cytoplasmic face of the postsynaptic membrane at excitatory synapse.

Genes annotated directly (3):
- SHANK3 (SH3 and multiple ankyrin repeat domains 3): involved in, ISS
- PTEN (phosphatase and tensin homolog): involved in, ISS
- RELN (reelin): involved in, ISS (occurs in hippocampal neuron); IEA

Genes annotated directly: involved in, IEA (4):
C1QL2, NPTX1, C1QL3, CSMD2

Further genes annotated to more specific terms (5):
- ZDHHC12 (zDHHC palmitoyltransferase 12)
- NRXN2 (neurexin 2)
- NLGN2 (neuroligin 2)
- NRXN3 (neurexin 3)
- NRXN1 (neurexin 1)

Identifier: GO:0097107
Synonyms: post synaptic density assembly; post-synaptic density assembly; PSD assembly
Parent terms: is a postsynaptic density organization; is a postsynaptic specialization assembly; part of excitatory synapse assembly
Child terms with annotated genes: gephyrin clustering involved in postsynaptic density assembly (5)
